hsa-miR-4511
Homo sapiens, DIANA-TarBase v9

Targets supported by HITS-CLIP (38):
- SRRM2 (serine/arginine repetitive matrix 2)
- CLN5 (CLN5 lysosomal BMP synthase)
- GPBP1L1 (GC-rich promoter binding protein 1 like 1)
- SRSF1 (serine and arginine rich splicing factor 1)
- NR1D2 (nuclear receptor subfamily 1 group D member 2)
- FUS (FUS DNA/RNA binding protein)
- HERPUD1 (homocysteine inducible ER protein with ubiquitin like domain 1)
- NDUFS1 (NADH:ubiquinone oxidoreductase core subunit S1)
- PLK2 (polo like kinase 2)
- COL1A1 (collagen type I alpha 1 chain)
- CRY2 (cryptochrome circadian regulator 2)
- LOXHD1 (lipoxygenase homology PLAT domains 1)
- PPP1R12A (protein phosphatase 1 regulatory subunit 12A)
- BDP1 (BDP1 general transcription factor IIIB subunit)
- HECTD1 (HECT domain E3 ubiquitin protein ligase 1)
- WDR45B (WD repeat domain 45B)
- PRPF6 (pre-mRNA processing factor 6)
- TNKS2 (tankyrase 2)
- ZDHHC9 (zDHHC palmitoyltransferase 9)
- ZFY (zinc finger protein Y-linked)
- ENSG00000266086
- AFF4 (ALF transcription elongation factor 4)
- RFC1 (replication factor C subunit 1)
- TAOK1 (TAO kinase 1)
- SENP6 (SUMO specific peptidase 6)
- ENSG00000267561
- PIGG (phosphatidylinositol glycan anchor biosynthesis class G (EMM blood group))
- EDEM2 (ER degradation enhancing alpha-mannosidase like protein 2)
- AHI1 (Abelson helper integration site 1)
- XIAP (X-linked inhibitor of apoptosis)
- ALDOB (aldolase, fructose-bisphosphate B)
- LONP2 (lon peptidase 2, peroxisomal)
- G3BP1 (G3BP stress granule assembly factor 1)
- MOGS (mannosyl-oligosaccharide glucosidase)
- NUP214 (nucleoporin 214)
- DUOX2 (dual oxidase 2)
- TRIB1 (tribbles pseudokinase 1)
- HS2ST1 (heparan sulfate 2-O-sulfotransferase 1)
